Organism: Rattus norvegicus
Source: DrugCentral

Targets (5):
- Adra1b (adrenoceptor alpha 1B): pKi 6.475; gpcr
- Slc6a4 (solute carrier family 6 member 4): pKi 9.07; transporter
- Pgrmc1 (progesterone receptor membrane component 1): pKi 5.885; membrane receptor
- Slc6a2 (solute carrier family 6 member 2): pKi 6.8; transporter
- Slc6a3 (solute carrier family 6 member 3): pKi 7.11; transporter

Compound: sertraline
